Organism: Homo sapiens
Source: Enrichr library Virus-Host PPI P-HIPSTer 2020
Set type: human proteins that interact, or are predicted to interact, with a virus or viral protein
Resource: http://phipster.org/

Genes (35):
- ARHGEF11 (Rho guanine nucleotide exchange factor 11)
- ARHGEF4 (Rho guanine nucleotide exchange factor 4)
- ARRB2 (arrestin beta 2)
- BAG3 (BAG cochaperone 3)
- BRCA1 (BRCA1 DNA repair associated)
- CD8A (CD8 subunit alpha)
- CTNNB1 (catenin beta 1)
- DAAM1 (dishevelled associated activator of morphogenesis 1)
- DIAPH1 (diaphanous related formin 1)
- ELAVL1 (ELAV like RNA binding protein 1)
- ENAH (ENAH actin regulator)
- EP300 (EP300 lysine acetyltransferase)
- EVL (Enah/Vasp-like)
- EZR (ezrin)
- FASLG (Fas ligand)
- FBXO11 (F-box protein 11)
- FMNL1 (formin like 1)
- FN1 (fibronectin 1)
- GRB2 (growth factor receptor bound protein 2)
- MEX3C (mex-3 RNA binding family member C)
- MSN (moesin)
- NPM1 (nucleophosmin 1)
- PDE4D (phosphodiesterase 4D)
- PFAS (phosphoribosylformylglycinamidine synthase)
- SQSTM1 (sequestosome 1)
- SRC (SRC proto-oncogene, non-receptor tyrosine kinase)
- SRPK2 (SRSF protein kinase 2)
- STAT1 (signal transducer and activator of transcription 1)
- STAT3 (signal transducer and activator of transcription 3)
- TARS1 (threonyl-tRNA synthetase 1)
- TP53 (tumor protein p53)
- VARS1 (valyl-tRNA synthetase 1)
- VCAM1 (vascular cell adhesion molecule 1)
- WASF1 (WASP family member 1)
- YLPM1 (YLP motif containing 1)

Set: Norovirus Hu/GII.4/HS66/2001/USA protein p48 (gene: POL)
